Organism: Candida albicans SC5314
Source: Candida Genome Database phenotype annotations

Genes whose perturbation gives this phenotype (3):
- CZF1 (Zn(II)2Cys6 transcription factor CZRF1): null, homozygous diploid, classical genetics, embedded in YPS agar, 25 deg C PMID:10564506
- MNN22 (Mnn22p): null, homozygous diploid, classical genetics, Spider medium, 30 degrees C PMID:23633946
- PGA13 (Pga13p): null, homozygous diploid, classical genetics PMID:22343036

Phenotype: filamentous growth: delayed
Growth in a threadlike, filamentous shape.
